Organism: Homo sapiens
Source: Harmonizome dataset NURSA Protein-Protein Interactions
Set type: interacting protein
Association: protein-protein associations by co-occurrence of proteins in complexes recovered using IP-MS
Measurement: protein complex by immuno-precipitation followed by mass spectrometry

Genes (1):
- SENP3 (SUMO specific peptidase 3)

Set: PELP1
proline, glutamate and leucine rich protein 1. This gene encodes a transcription factor which coactivates transcription of estrogen receptor responsive genes and corepresses genes activated by other hormone receptors or sequence-specific transcription factors. Expression of this gene is regulated by both members of the estrogen receptor family. This gene may be involved in the progression of several types of cancer. Alternative splicing results in multiple transcript variants. [provided by RefSeq, May 2013] (NCBI Entrez Gene Database, 27043)
Link: http://www.ncbi.nlm.nih.gov/gene/27043
